Organism: Bos taurus
Source: Gene Ontology annotations
Aspect: biological process
Evidence codes: IBA biological aspect of ancestor; IEA electronic annotation; ISS sequence or structural similarity

Genes annotated directly (1):
- ENTPD5 (ectonucleoside triphosphate diphosphohydrolase 5 (inactive)): involved in, ISS; IBA; IEA

GO term: UDP catabolic process
The chemical reactions and pathways resulting in the breakdown of UDP, uridine (5'-)diphosphate.
Identifier: GO:0006256
Synonyms: UDP breakdown; UDP catabolism; UDP degradation
Parent terms: is a pyrimidine ribonucleoside diphosphate catabolic process; is a pyrimidine ribonucleotide catabolic process; is a UDP metabolic process
